Organism: Homo sapiens
Source: Harmonizome dataset PFOCR Pathway Figure Associations 2023
Set type: pathway

Genes (7):
ARF6 CBL EGF EGFR GAB1 GRB2 PDK1

Set: PMC2721971__F3
EGFR-GEP100-Arf6-AMAP1 Signaling Pathway Specific to Breast Cancer Invasion and Metastasis† (Pathway Figure Optical Character Recognition, )
Study: PMC2721971
Link: https://pfocr.wikipathways.org/figures/PMC2721971__F3.html
